Organism: Homo sapiens
Source: Harmonizome dataset DGIdb Drug Targets 2026
Set type: drug
Association: protein-drug associations by data aggregation and curation
Measurement: association by data aggregation

Genes (38):
- NFKBIL1 (NFKB inhibitor like 1)
- CEACAM7 (CEA cell adhesion molecule 7)
- IFIT2 (interferon induced protein with tetratricopeptide repeats 2)
- ICAM2 (intercellular adhesion molecule 2)
- ITGA11 (integrin subunit alpha 11)
- IRF3 (interferon regulatory factor 3)
- IRF2 (interferon regulatory factor 2)
- KRT17 (keratin 17)
- CCL8 (C-C motif chemokine ligand 8)
- DCN (decorin)
- KIR2DL3 (killer cell immunoglobulin like receptor, two Ig domains and long cytoplasmic tail 3)
- FCGR1A (Fc gamma receptor Ia)
- MARCKSL1 (MARCKS like 1)
- PMEL (premelanosome protein)
- MUC2 (mucin 2, oligomeric mucus/gel-forming)
- ICAM3 (intercellular adhesion molecule 3)
- COL1A2 (collagen type I alpha 2 chain)
- CTSG (cathepsin G)
- MUC16 (mucin 16, cell surface associated)
- MYOD1 (myogenic differentiation 1)
- IL18 (interleukin 18)
- NT5E (5'-nucleotidase ecto)
- IGF2 (insulin like growth factor 2)
- TH (tyrosine hydroxylase)
- SLC29A1 (solute carrier family 29 member 1 (Augustine blood group))
- HLA-B (major histocompatibility complex, class I, B)
- MGMT (O-6-methylguanine-DNA methyltransferase)
- CYP1A1 (cytochrome P450 family 1 subfamily A member 1)
- BCL2 (BCL2 apoptosis regulator)
- XDH (xanthine dehydrogenase)
- STAT3 (signal transducer and activator of transcription 3)
- MAPK10 (mitogen-activated protein kinase 10)
- TYK2 (tyrosine kinase 2)
- NTRK3 (neurotrophic receptor tyrosine kinase 3)
- MYC (MYC proto-oncogene, bHLH transcription factor)
- MAPK14 (mitogen-activated protein kinase 14)
- NRAS (NRAS proto-oncogene, GTPase)
- VDR (vitamin D receptor)

Gene list: RECOMBINANT INTERFERON
Link: https://dgidb.org/results?searchType=drug&searchTerms=RECOMBINANT INTERFERON
